# increased B cell derived lymphoma incidence

Organism: Mus musculus
Source: Mouse Genome Informatics, Mammalian Phenotype annotations of single-gene genotypes

higher than normal incidence of heterogeneous lymphoid tumors generally expressing one or more B-cell antigens or representing malignant transformations of B-lymphocytes

Genes whose perturbation gives this phenotype (60):
- Aire (autoimmune regulator): Aire<tm1Pltn>/Aire<tm1Pltn> PMID:16709926
- Bad (BCL2-associated agonist of cell death): Bad<tm1Sjk>/Bad<tm1Sjk> PMID:12876200
- Bcl2 (B cell leukemia/lymphoma 2): Bcl2<tm2.1Lbox>/Bcl2<+> PMID:21606958; Bcl2<tm2.1Lbox>/Bcl2<tm2.1Lbox> PMID:21606958
- Becn1 (beclin 1, autophagy related): Becn1<tm1Htz>/Becn1<+> PMID:14657337
- Bub1b (BUB1B, mitotic checkpoint serine/threonine kinase): Bub1b<tm1.1Hsl>/Bub1b<+> PMID:23878276
- Cdkn1a (cyclin dependent kinase inhibitor 1A): Cdkn1a<tm1Tyj>/Cdkn1a<tm1Tyj> PMID:11507077
- Cdkn2a (cyclin dependent kinase inhibitor 2A): Cdkn2a<tm1Rdp>/Cdkn2a<tm1Rdp> PMID:8620534
- Cdkn2c (cyclin dependent kinase inhibitor 2C): Cdkn2c<tm1Bbd>/Cdkn2c<tm1Bbd> PMID:10880462
- Cop1 (COP1, E3 ubiquitin ligase): Cop1<Gt(XR0653)1.1Wtsi>/Cop1<Gt(XR0653)1.1Wtsi> PMID:21403399
- Dkc1 (dyskeratosis congenita 1, dyskerin): Dkc1<tm1Ppp>/Y PMID:12522253
- Eaf2 (ELL associated factor 2): Eaf2<tm1Zhow>/Eaf2<tm1Zhow> PMID:17873910
- Fdxr (ferredoxin reductase): Fdxr<tm1Xch>/Fdxr<+> PMID:28747430
- Fen1 (flap structure specific endonuclease 1): Fen1<tm2Klng>/Fen1<tm2Klng> PMID:18559501; Fen1<tm1Rak>/Fen1<+> PMID:12119409
- Fhit (fragile histidine triad gene): Fhit<tm1Tko>/Fhit<tm1Tko> PMID:15467769; Fhit<tm1Tko>/Fhit<+> PMID:15467769
- Flt3 (FMS-like tyrosine kinase 3): Flt3<tm2.1Dosm>/Flt3<+> PMID:24255108
- Hephl1 (hephaestin-like 1): Hephl1<cw>/Hephl1<cw> PMID:6092692
- Hmga1 (high mobility group AT-hook 1): Hmga1<tm1Afus>/Hmga1<tm1Afus> PMID:16510570
- Igh (immunoglobulin heavy chain complex): Igh<tm1(Myc)Janz>/Igh<+> PMID:15735016
- Igha (immunoglobulin heavy constant alpha): Igha<tm1(Myc)Janz>/Igha<+> PMID:15199411
- Ighm (immunoglobulin heavy constant mu): Ighm<tm1(Bcl6)Rdf>/? PMID:15894265
- Ikzf3 (IKAROS family zinc finger 3): Ikzf3<tm1Kge>/Ikzf3<tm1Kge> PMID:9806640
- Ing1 (inhibitor of growth family, member 1): Ing1<tm1Avg>/Ing1<tm1Avg> PMID:16170338; Ing1<Gt(OST206270)Lex>/Ing1<Gt(OST206270)Lex> PMID:17332334; Ing1<Gt(OST206270)Lex>/Ing1<+> PMID:17332334
- Inpp5d (inositol polyphosphate-5-phosphatase D): Inpp5d<m1Anu>/Inpp5d<m1Anu>
- Kmt2a (lysine (K)-specific methyltransferase 2A): Kmt2a<tm1(AFF1)Ksy>/Kmt2a<+> PMID:16551973; Kmt2a<tm2(MLLT3)Thr>/Kmt2a<tm2(MLLT3)Thr> PMID:16551973
- Mdm2 (MDM2 proto-oncogene): Mdm2<tm2.1Snj>/Mdm2<tm2.1Snj> PMID:22624716
- Mir146 (microRNA 146): Mir146<tm1.1Bal>/Mir146<tm1.1Bal> PMID:21576471
- Mirc30: Mirc30<tm1.2Rdf>/Mirc30<tm1.2Rdf> PMID:20060366
- Mlh1 (mutL homolog 1): Mlh1<tm1Rak>/Mlh1<tm1Rak> PMID:10096563
- Mtss1 (MTSS I-BAR domain containing 1): Mtss1<Gt(CSC156)Byg>/Mtss1<Gt(CSC156)Byg> PMID:22081072
- Mtus1 (mitochondrial tumor suppressor 1): Mtus1<Gt(RRA048)Byg>/Mtus1<Gt(RRA048)Byg> PMID:22200760
- Mus81 (MUS81 structure-specific endonuclease subunit): Mus81<tm1Raz>/Mus81<tm1Raz> PMID:15205536
- Myc (Myc proto-oncogene, bHLH transcription factor): Myc<tm1Lbox>/Myc<tm1Lbox> PMID:15687498; Myc<tm1Lbox>/Myc<+> PMID:15687498
- Nbn (nibrin): Nbn<tm1Zqw>/Nbn<+> PMID:14612522
- Ncoa3 (nuclear receptor coactivator 3): Ncoa3<tm1Jxu>/Ncoa3<tm1Jxu> PMID:16675958
- Pcbp4 (poly(rC) binding protein 4): Pcbp4<Gt(D136D11)Wrst>/Pcbp4<Gt(D136D11)Wrst> PMID:26915821; Pcbp4<Gt(D136D11)Wrst>/Pcbp4<+> PMID:26915821
- Pdcd4 (programmed cell death 4): Pdcd4<tm1Yhcn>/Pdcd4<tm1Yhcn> PMID:17114484
- Pml (promyelocytic leukemia): Pml<tm1.1Ews>/Pml<tm1.1Ews> PMID:29191918
- Pms2 (PMS1 homolog2, mismatch repair system component): Pms2<tm1.1Wed>/Pms2<tm1.1Wed> PMID:20624957; Pms2<tm1Lisk>/Pms2<tm1Lisk> PMID:20624957
- Polg (polymerase (DNA directed), gamma): Polg<tm1Jiha>/Polg<+> PMID:23418460
- Prdm2 (PR domain containing 2, with ZNF domain): Prdm2<tm1Shg>/Prdm2<tm1Shg> PMID:11544182; Prdm2<tm1Shg>/Prdm2<+> PMID:11544182
- Prdx1 (peroxiredoxin 1): Prdx1<tm1Rave>/Prdx1<tm1Rave> PMID:12891360
- Prf1 (perforin 1 (pore forming protein)): Prf1<tm1Sdz>/Prf1<tm1Sdz> PMID:12093877
- Rassf1 (Ras association (RalGDS/AF-6) domain family member 1): Rassf1<tm1Gpp>/Rassf1<tm1Gpp> PMID:15665283
- Rassf5 (Ras association (RalGDS/AF-6) domain family member 5): Rassf5<tm1Kina>/Rassf5<tm1Kina> PMID:21194982
- S1pr2 (sphingosine-1-phosphate receptor 2): S1pr2<tm1Ajml>/S1pr2<tm1Ajml> PMID:19903857
- Sirt2 (sirtuin 2): Sirt2<tm1.1Cxd>/Sirt2<tm1.1Cxd> PMID:22014574
- Skil (SKI-like proto-oncogene): Skil<tm1Sis>/Skil<+> PMID:10811619
- Smg1 (SMG1 nonsense mediated mRNA decay associated PI3K related kinase): Smg1<Gt(AG0297)Wtsi>/Smg1<+> PMID:23277562
- Smurf2 (SMAD specific E3 ubiquitin protein ligase 2): Smurf2<Gt(RRA098)Byg>/Smurf2<Gt(RRA098)Byg> PMID:22552287
- Ssbp2 (single-stranded DNA binding protein 2): Ssbp2<tm1Lana>/Ssbp2<tm1Lana> PMID:20348955
- Suv39h1 (suppressor of variegation 3-9 1): Suv39h1<tm1Jnw>/Suv39h1<+> PMID:11701123; Suv39h1<tm1Jnw>/Suv39h1<tm1Jnw> PMID:11701123
- Suv39h2 (suppressor of variegation 3-9 2): Suv39h2<tm1Jnw>/Suv39h2<tm1Jnw> PMID:11701123; Suv39h2<tm1Jnw>/Suv39h2<+> PMID:11701123
- Tbrg1 (transforming growth factor beta regulated gene 1): Tbrg1<tm1a(KOMP)Wtsi>/Tbrg1<tm1a(KOMP)Wtsi> PMID:25393878
- Tnk1 (tyrosine kinase, non-receptor, 1): Tnk1<tm1Sksuf>/Tnk1<tm1Sksuf> PMID:18974114
- Trp53 (transformation related protein 53): Trp53<tm4Tyj>/Trp53<tm4Tyj> PMID:15343266; Trp53<tm3.1Glo>/Trp53<+> PMID:23656786; Trp53<tm3.1Tyj>/Trp53<+> PMID:15607980; 10 more
- Uimc1 (ubiquitin interaction motif containing 1): Uimc1<Gt(RRN158)Byg>/Uimc1<Gt(RRN158)Byg> PMID:22539352; Uimc1<tm1.2Amj>/Uimc1<tm1.2Amj> PMID:22896338
- Ung (uracil DNA glycosylase): Ung<tm1Tld>/Ung<tm1Tld> PMID:12934097
- Wwox (WW domain-containing oxidoreductase): Wwox<Gt(XG218)Byg>/Wwox<Gt(XG218)Byg> PMID:17823927
- Zfp14 (zinc finger protein 14): Zfp14<tm1Xch>/Zfp14<tm1Xch> PMID:36349645; Zfp14<tm1Xch>/Zfp14<+> PMID:36349645
- Zfp871 (zinc finger protein 871): Zfp871<tm1a(EUCOMM)Wtsi>/Zfp871<+> PMID:34257081

Further genes annotated to more specific terms (2):
Rarres1 Tlr7

Identifier: MP:0002023
Parent terms: is a increased lymphoma incidence
Child terms with annotated genes: increased follicular lymphoma incidence (5); increased splenic marginal zone lymphoma incidence (2); increased small lymphocytic lymphoma incidence (1)
